Kinase: MARK1 (microtubule affinity regulating kinase 1)
Organism: Homo sapiens
Source: KEA3, BioGRID 2021 library
Content: binding partners from BioGRID

Interacting proteins (28):
BCAR1 CCDC102B CDH19 CERT1 CHMP4C GARRE1 GJA5 HECW2 INCA1 KRAS LRRK2 MAPT MARK1 MARK2 NEK4 PLEKHA4 PPP1CC PRKAA1 SF3A2 SFN TCL1B TNIP2 TRIM11 USP21 YAF2
YWHAB YWHAH YWHAZ
